# gluten

Organism: Homo sapiens
Source: Harmonizome dataset GeneRIF Biological Term Annotations
Set type: biological term
Association: gene-biological term associations from literature-supported statements describing functions of genes
Measurement: association by literature curation

Genes (14):
- TRD (T cell receptor delta locus)
- TGM3 (transglutaminase 3)
- TRA (T cell receptor alpha locus)
- TNF (tumor necrosis factor)
- KCNJ11 (potassium inwardly rectifying channel subfamily J member 11)
- CTLA4 (cytotoxic T-lymphocyte associated protein 4)
- TRB (T cell receptor beta locus)
- TRG (T cell receptor gamma locus)
- TGM6 (transglutaminase 6)
- HLA-DQA1 (major histocompatibility complex, class II, DQ alpha 1)
- IL17A (interleukin 17A)
- IFNGR2 (interferon gamma receptor 2)
- TGM2 (transglutaminase 2)
- HLA-DQB1 (major histocompatibility complex, class II, DQ beta 1)
